rRNA (uridine-2'-O-ribose)-methyltransferase activity
Macaca mulatta, Gene Ontology annotations

Catalysis of the reaction: a uridine in rRNA + S-adenosyl-L-methionine = a 2'-O-methyluridine in rRNA + S-adenosyl-L-homocysteine + H+.

Identifier: GO:0008650
Synonyms: rRNA (uridine-2'-O-)-methyltransferase activity
Parent terms: is a rRNA (uridine) methyltransferase activity; is a RNA 2'-O-methyltransferase activity
Aspect: molecular function
Evidence codes: IBA biological aspect of ancestor; IEA electronic annotation

Genes annotated directly (2):
- FTSJ3 (FtsJ RNA 2'-O-methyltransferase 3): enables, IBA
- MRM2 (mitochondrial rRNA methyltransferase 2): enables, IBA; IEA
